Compound: Ropivacaine hydrochloride
Species: Homo sapiens
Database: DSigDB
Evidence: approved drug, PubChem bioassay activity

Targets (10):
- SCN7A (sodium voltage-gated channel alpha subunit 7)
- SCN3A (sodium voltage-gated channel alpha subunit 3)
- SCN8A (sodium voltage-gated channel alpha subunit 8)
- SCN1A (sodium voltage-gated channel alpha subunit 1)
- SCN5A (sodium voltage-gated channel alpha subunit 5)
- SCN4A (sodium voltage-gated channel alpha subunit 4)
- SCN9A (sodium voltage-gated channel alpha subunit 9)
- SCN2A (sodium voltage-gated channel alpha subunit 2)
- SCN11A (sodium voltage-gated channel alpha subunit 11)
- SCN10A (sodium voltage-gated channel alpha subunit 10)
